# FOXC1

Organism: Homo sapiens
Source: miEAA, NPInter mature

microRNAs (126):
- hsa-miR-106a-3p
- hsa-miR-1185-5p
- hsa-miR-124-3p
- hsa-miR-1248
- hsa-miR-1252-5p
- hsa-miR-1253
- hsa-miR-125a-3p
- hsa-miR-125b-2-3p
- hsa-miR-1276
- hsa-miR-1279
- hsa-miR-1283
- hsa-miR-1305
- hsa-miR-133a-3p
- hsa-miR-133b
- hsa-miR-142-3p
- hsa-miR-149-3p
- hsa-miR-182-3p
- hsa-miR-186-3p
- hsa-miR-187-3p
- hsa-miR-188-3p
- hsa-miR-190a-5p
- hsa-miR-190b-5p
- hsa-miR-193b-3p
- hsa-miR-200a-3p
- hsa-miR-200b-3p
- hsa-miR-200c-3p
- hsa-miR-203a-3p
- hsa-miR-204-5p
- hsa-miR-205-3p
- hsa-miR-2053
- hsa-miR-2054
- hsa-miR-211-5p
- hsa-miR-224-3p
- hsa-miR-26b-3p
- hsa-miR-299-3p
- hsa-miR-29b-1-5p
- hsa-miR-29b-2-5p
- hsa-miR-3065-3p
- hsa-miR-30a-3p
- hsa-miR-30b-3p
- hsa-miR-30c-1-3p
- hsa-miR-30d-3p
- hsa-miR-30e-3p
- hsa-miR-3125
- hsa-miR-3126-3p
- hsa-miR-3133
- hsa-miR-3143
- hsa-miR-3145-3p
- hsa-miR-3157-5p
- hsa-miR-3159
- hsa-miR-3163
- hsa-miR-3168
- hsa-miR-3169
- hsa-miR-3171
- hsa-miR-3185
- hsa-miR-32-3p
- hsa-miR-3201
- hsa-miR-324-3p
- hsa-miR-330-3p
- hsa-miR-335-3p
- hsa-miR-340-3p
- hsa-miR-367-3p
- hsa-miR-369-3p
- hsa-miR-371a-3p
- hsa-miR-373-3p
- hsa-miR-374a-3p
- hsa-miR-374b-3p
- hsa-miR-374c-5p
- hsa-miR-375-3p
- hsa-miR-378a-5p
- hsa-miR-380-3p
- hsa-miR-409-3p
- hsa-miR-421
- hsa-miR-4251
- hsa-miR-4263
- hsa-miR-4269
- hsa-miR-4272
- hsa-miR-4273
- hsa-miR-4275
- hsa-miR-4284
- hsa-miR-4287
- hsa-miR-4328
- hsa-miR-448
- hsa-miR-450b-3p
- hsa-miR-455-3p
- hsa-miR-495-3p
- hsa-miR-500a-3p
- hsa-miR-505-3p
- hsa-miR-508-3p
- hsa-miR-513a-3p
- hsa-miR-520d-3p
- hsa-miR-522-3p
- hsa-miR-524-3p
- hsa-miR-539-5p
- hsa-miR-541-3p
- hsa-miR-548a-3p
- hsa-miR-548c-3p
- hsa-miR-548e-3p
- hsa-miR-548f-3p
- hsa-miR-548g-3p
- hsa-miR-548k
- hsa-miR-548n
- hsa-miR-552-3p
- hsa-miR-561-3p
- hsa-miR-567
- hsa-miR-568
- hsa-miR-570-3p
- hsa-miR-576-3p
- hsa-miR-580-3p
- hsa-miR-582-3p
- hsa-miR-583
- hsa-miR-590-3p
- hsa-miR-600
- hsa-miR-606
- hsa-miR-607
- hsa-miR-616-3p
- hsa-miR-623
- hsa-miR-629-3p
- hsa-miR-655-3p
- hsa-miR-7-1-3p
- hsa-miR-7-2-3p
- hsa-miR-744-3p
- hsa-miR-877-3p
- hsa-miR-889-3p
- hsa-miR-891b
- hsa-miR-892a
